Organism: Homo sapiens
Source: Harmonizome
Sets of genes/proteins extracted from pathway figures in research publications using optical character recognition, updated for 2024

## PMC10731584__F7
Simplified de novo sphingolipid biosynthesis pathway (Pathway Figure Optical Character Recognition, )
Genes: ARSA, FA2H, GALC, KDSR, UGCG

## PMC10177541__F9
Effects and mechanisms of SQSTM1/p62 on migration and invasion of HCC (Pathway Figure Optical Character Recognition, )
Genes: KEAP1, MMP2, MMP9

## PMC3199809__F1
The TGFB signaling pathway (Pathway Figure Optical Character Recognition, )
Genes: SMAD2, SMAD3, SMAD4

## PMC10538272__F5
Irreversible repolarization of tumour‐associated macrophages by low‐Pi stress inhibits the progression of hepatocellular carcinoma (Pathway Figure Optical Character Recognition, )
Genes: CCL17, CCR7, CD4, MT-CO2, MYD88, TNF

## PMC1782267__F1
TGFB1-Smad pathway (Pathway Figure Optical Character Recognition, )
Genes: SMAD2, SMAD3, SMAD4, SMAD6, SMAD7

## PMC2634968__F6
Identification of Potential Pathway Mediation Targets in Toll-like Receptor Signaling (Pathway Figure Optical Character Recognition, )
Genes: AJUBA, IRAK1, TIFA

## PMC2063513__F6
Gene Expression in Human Hippocampus from Cocaine Abusers Identifies Genes which Regulate Extracellular Matrix Remodeling (Pathway Figure Optical Character Recognition, )
Genes: EPHB4, HCN2, ITGB6, LAMB1, MMP9, RECK

## PMC10999658__F7
Molecular mechanism underlying CE accumulation in ccRCC and suppression of cancer progression upon CE depletion (Pathway Figure Optical Character Recognition, )
Genes: CAV1, MTOR, SOAT1, VHL

## PMC2839261__F1
Effector pathways stimulated by Beta-ARs (Pathway Figure Optical Character Recognition, )
Genes: EGFR, MAPK10, MAPK6, MAPK7, ST18

## PMC10853679__F7
Graphical abstract to present metabolic heterogeneity in central and peripheral tumour areas of LumA and LumB (Pathway Figure Optical Character Recognition, )
Genes: EGFR, LPL, PDK4, PIK3CA, PLA2G2A, TYMS

## PMC10525531__F7
High Hepcidin Levels Promote Abnormal Iron Metabolism and Ferroptosis in Chronic Atrophic Gastritis (Pathway Figure Optical Character Recognition, )
Genes: GPX4, JAK2, STAT3

## PMC10861954__F3
Unfolded Protein Response (Pathway Figure Optical Character Recognition, )
Genes: ATF4, ATF6, EIF2A

## PMC10139027__F5
Scheme of LDLR activity signaling pathway for follicular development with lovastatin stimulates steroidogenesis in ovaries (Pathway Figure Optical Character Recognition, )
Genes: FSHR, LDLR, STAR

## PMC1140638__F8
Proposed model of Tiam1 and IRSp53 signaling (Pathway Figure Optical Character Recognition, )
Genes: CDC42, TIAM1

## PMC10484649__F4
Mitogen-activated protein kinase (MAPK) signal pathway in subchondral bone (Pathway Figure Optical Character Recognition, )
Genes: ATF4, DLX5, RUNX2

## PMC1371031__F4
Model on Bcr effects on Beta-catenin (Pathway Figure Optical Character Recognition, )
Genes: BCR, CTNNB1, GSK3B, MYC

## PMC11225869__F1
In alveolar general capillary endothelial (gCap) cells, IGFBP7 prevents FBXW2-dependent ubiquitination and degradation of NFKB1/2 (Pathway Figure Optical Character Recognition, )
Genes: FBXW2, IGFBP7, NFKB1

## PMC10534731__F2
Possible Mechanisms of Dark Tea in Cancer Prevention and Management: A Comprehensive Review (Pathway Figure Optical Character Recognition, )
Genes: HIF1A, MYD88, NOX4

## PMC2688381__F4
Azithromycin Treatment Alters Gene Expression in Inflammatory, Lipid Metabolism, and Cell Cycle Pathways in Well-Differentiated Human Airway Epithelia (Pathway Figure Optical Character Recognition, )
Genes: ACACA, ACSS2, ALDOC, EBP, FADS2, STARD4

## PMC1976272__F7
Hypothetical role of Hsp72 in the regulation of oxidative stress-induced HMGB1 cytoplasmic translocation and release (Pathway Figure Optical Character Recognition, )
Genes: HDAC1, HMGB1

## PMC10670414__F8
Anticancer Effects of 6-Gingerol through Downregulating Iron Transport and PD-L1 Expression in Non-Small Cell Lung Cancer Cells (Pathway Figure Optical Character Recognition, )
Genes: BAX, EGFR, JAK2, STAT5B, STEAP3

## PMC2131730__F4
LPS signals the TLR4 pathway on an APC (i.e., monocyte or dendritic cell) (Pathway Figure Optical Character Recognition, )
Genes: CD14, LBP, MYD88, TIRAP, TLR4

## PMC3011046__F2
FAS generates an endogenous ligand for PPARA in liver (Pathway Figure Optical Character Recognition, )
Genes: CEPT1, FAS, PPARA

## PMC11058355__F2
Functions of Mincle (Pathway Figure Optical Character Recognition, )
Genes: BCL10, CARD9, MALT1, PRDX1, SAP130, SYK

## PMC11085419__F5
Gallic Acid Can Promote Low-Density Lipoprotein Uptake in HepG2 Cells via Increasing Low-Density Lipoprotein Receptor Accumulation (Pathway Figure Optical Character Recognition, )
Genes: EGFR, FOXO3, HNF1A, LDLR, PCSK9, WAS

## PMC10620037__F4
IL-37 inhibits hepatocellular carcinoma (HCC) (Pathway Figure Optical Character Recognition, )
Genes: MTOR, RHEB, TSC2

## PMC10758965__F3
Regulatory mechanisms of one-carbon metabolism enzymes (Pathway Figure Optical Character Recognition, )
Genes: ATF3, ATF4, KDM4C, MYC, SMAD3

## PMC11117695__F9
MAs protect IPEC-1 cells from H2O2-induced oxidative stress, inflammation and tight junction protein disruption via activating the Nrf2 pathway to inhibit the ROS/NLRP3/IL-1B signaling pathway (Pathway Figure Optical Character Recognition, )
Genes: NLRP3, NQO1, SFN, TNF

## PMC1601944__F1
HIF-dependent VHL pathways in oncogenesis (Pathway Figure Optical Character Recognition, )
Genes: CDH1, EGFR, EPO, TGFA, VHL

## PMC2633716__F1
Genetic Variation in Calcium Sensing Receptor (CASR) and Risk of Colon Cancer (Pathway Figure Optical Character Recognition, )
Genes: CASR, CYP24A1, VDR


Collection: PFOCR Pathway Figure Associations 2024
